Organism: Drosophila melanogaster
Source: Gene Ontology annotations
Aspect: biological process
Evidence codes: ISS sequence or structural similarity

Genes annotated directly (1):
- CG6230 (uncharacterized protein): involved in, ISS

GO term: extraction of mislocalized protein from ER membrane
The removal of a mislocalized protein from the endoplasmic reticulum (ER) membrane.
Identifier: GO:0140569
Parent terms: is a extraction of mislocalized protein from membrane
